microRNA set: LRRC4
Species: Homo sapiens
Database: miEAA, NPInter mature

microRNAs (13):
- hsa-miR-4291
- hsa-miR-107
- hsa-miR-1237-3p
- hsa-miR-541-3p
- hsa-miR-1265
- hsa-miR-4313
- hsa-miR-188-3p
- hsa-miR-3120-3p
- hsa-miR-103a-2-5p
- hsa-miR-605-5p
- hsa-miR-544a
- hsa-miR-545-3p
- hsa-miR-1305
